microRNA set: aldehyde dehydrogenase (NAD+) activity (GO:0004029)
Species: Mus musculus
Database: miEAA, GO Annotations indirect mature

microRNAs (15):
mmu-miR-149-5p, mmu-miR-9-5p, mmu-miR-19b-3p, mmu-miR-34b-5p, mmu-miR-362-5p, mmu-miR-466f-3p, mmu-miR-466q, mmu-miR-181a-5p, mmu-miR-467f, mmu-miR-3110-3p, mmu-miR-664-3p, mmu-miR-758-3p, mmu-miR-669c-3p, mmu-miR-6974-3p, mmu-miR-301b-3p
